microRNA set: KB-431C1.4
Species: Homo sapiens
Database: miEAA, NPInter precursor

microRNAs (7):
- hsa-mir-137
- hsa-mir-196a-2
- hsa-mir-206
- hsa-mir-216b
- hsa-mir-411
- hsa-mir-448
- hsa-mir-98
